Organism: Homo sapiens
Source: Enrichr library Rummagene kinases
Set type: gene sets mined from supplementary tables of open-access papers
Resource: https://rummagene.com/

Genes (40):
- RPS6KA2 (ribosomal protein S6 kinase A2)
- SEPTIN7 (septin 7)
- SEPTIN10 (septin 10)
- SEPTIN2 (septin 2)
- SBDS (SBDS ribosome maturation factor)
- RSPH1 (radial spoke head component 1)
- RUVBL2 (RuvB like AAA ATPase 2)
- RUNX3 (RUNX family transcription factor 3)
- SASS6 (SAS-6 centriolar assembly protein)
- RRP8 (ribosomal RNA processing 8)
- RRM2 (ribonucleotide reductase regulatory subunit M2)
- SEPTIN3 (septin 3)
- RPS6KA3 (ribosomal protein S6 kinase A3)
- SENP5 (SUMO specific peptidase 5)
- SEPTIN11 (septin 11)
- SEPTIN4 (septin 4)
- SENP6 (SUMO specific peptidase 6)
- SAC3D1 (SAC3 domain containing 1)
- SDCCAG8 (SHH signaling and ciliogenesis regulator SDCCAG8)
- SEH1L (SEH1 like nucleoporin)
- RRS1 (regulator of ribosome synthesis 1)
- SEPTIN6 (septin 6)
- SEPTIN1 (septin 1)
- SCRIB (scribble planar cell polarity protein)
- RPS6KB1 (ribosomal protein S6 kinase B1)
- SEPTIN5 (septin 5)
- SEPTIN12 (septin 12)
- RXFP3 (relaxin family peptide receptor 3)
- RPTOR (regulatory associated protein of MTOR complex 1)
- RUVBL1 (RuvB like AAA ATPase 1)
- SDCBP (syndecan binding protein)
- RTEL1 (regulator of telomere elongation helicase 1)
- SEPTIN14 (septin 14)
- SAPCD2 (suppressor APC domain containing 2)
- RTKN (rhotekin)
- RTF2 (replication termination factor 2)
- SDE2 (spliceosome associated SDE2)
- RRM1 (ribonucleotide reductase catalytic subunit M1)
- RTTN (rotatin)
- RRM2B (ribonucleotide reductase regulatory TP53 inducible subunit M2B)

Gene set: PMC10362029-41598 2023 35401 MOESM3 ESM.pdf-8-RPS6KA1 RPS6KA1
Study: PMC10362029
